ZNF613 (zinc finger protein 613)
Homo sapiens, ChEA3 tissue library, circulatory

Content: genes co-expressed with the factor in samples of this tissue

Co-expressed genes (300):
ZNF816, CRNKL1, ZNF879, ZNF155, ZNF627, ZNF30, PRPF18, ZNF350, FSBP, ZNF625, RPL17, ZNF112, ZNF77, ZNF222, ZSCAN26, HELQ, RUFY1, DHX40, ADPRM, NUP133, ASNSD1, ZNF416, KLHL11, AL109923.1, ZNF845,
ZKSCAN5, ZNF823, ZNF138, PLK2, DDX50, AC092835.2, ZNF180, ZNF32, RPS15A, TRIT1, RPS3A, ZNF658, ZNF572, EIF2A, ZNF140, BOD1, MRPL9, MIS12, DCLRE1A, IFT70B, HBP1, RPS20, BBS12, RPL26, GTF2H1,
ZNF658B, PRPSAP2, C18ORF21, SLC9A7P1, ZNF211, ZNF221, CTNNAL1, TYW2, EIF4B, TFIP11, ZNF443, FSIP1, SNX4, ATG5, COQ5, IFTAP, ATMIN, WDR70, POT1, UBA2, COPS4, AC096949.1, TOPORS, TARS1, SHLD3,
RP11-1070B7.3, BRAP, WDR11, WDR75, ARMCX5, RP11-635N19.2, MAD1L1, SARAF, PLCXD2, ASTE1, ZBTB1, XRN2, TBK1, STX18, CWC22, NAA35, THAP12, SLU7, GORAB, FRG1, ZNF354A, ZUP1, ZNF256, EIF4A2, PDCD2,
POLR2B, RBM34, SUPV3L1, ZXDA, KDM4A, SNX2, EIF4A1, EEF1B2, GDI2, ZBTB32, CEBPG, CHD8, PAIP1, ZNF805, ZFR, INTS4, ZNF502, MAP3K4, WAPL, H2AC17, ZNF277, PALB2, TVP23C-CDRT4, PPP1R8, ECPAS,
H2BC8, PUS3, RP11-192M23.1, EXOC1, ABCC4, RPL5, IGBP1, COPB1, ACTR8, SIRAL1, ZSCAN20, H2AC4, RPL39, OXSM, ZNF792, CSDE1, C1orf74, KIAA1586, RP1-27O5.3, NSFP1, CLNS1A, ZNF146, VPS41, H2AC11, THYN1,
SART3, EIF3D, RMND1, CCT6A, ZNF226, CCNG1, LARS1, KDM1A, PSMA6, EIF3E, SLC35A1, MTNAP1, BTBD10, ZSCAN12, RMP64, NHEJ1, RP11-611O2.3, POP4, RP11-57K17.1, ZNF45, ICE1, HACL1, JPH3, OSBPL9, ZNF749,
TIGD6, CDCA4P4, UBC, IST1, RP11-466H18.1, UXT, ADSL, YTHDF2, H2BC7, CADPS2, CCDC28A, TP53BP1, CGRRF1, BZW1P2, ZNF184, NVL, GHITM, H4C5, TP53RK, ZNF461, MSH6, ABCB7, CAND1, H2BC5, MKRN1,
TRIM37, CTD-2331H12.8, RPL7, PSEN1, CTD-2375G15.1, UTP6, ZFYVE9, H2AC15, ZNF473, TIPRL, RP11-582E3.4, SLC16A1, NUTF2P5, HNRNPLL, H4C13, RP11-313P13.4, RACK1, RPS5, H2BC18, NUP54, DHRS7, USF1, ZNF484, COP1, LRIG3,
ACP4, CDYL, H2AC8, H2AC6, REC114, ZNF730, ZNF322, ZSCAN16, DIABLO, PHF5A, H2BC17, EEF1D, RP1-34B20.21, GPR151, CLP1, PDIK1L, SF3B1, DDX47, WNT4, NOL11, RTKN, TCF20, RPLP1P13, PARD3, ZNF223,
SDAD1P1, PPP4R1, H4C9, USP22, TRAPPC8, SARS1, TRPM5, AASDH, RPS10, GCC1, EFL1, ZNF616, KATNA1, SMARCE1P1, RPS11, CLTC, KBTBD4, ZNF702P, HSPA14, PWP1, GNL3, GTF2B, CHRNB2, FAM185A, DHX29,
CEP57, H2AC21, TRMT5, AC012314.19, GID8, MED23, YARS2, CHD4, EAPP, EPRS1, SLC2A3P4, PPA1, CLPB, DNAAF2, TTI1, H4C16, FBXO21, COMMD10, TM9SF2, CTD-2547E10.6, TXLNA, OSER1, TAF7, COG4, NRSN1
